PD120619
Homo sapiens, Probes & Drugs

Targets (9):
- ALDH1A1 (aldehyde dehydrogenase 1 family member A1): biochemical pActivity 4.4
- HPGD (15-hydroxyprostaglandin dehydrogenase): biochemical pActivity 4.85
- HTT (huntingtin): biochemical pActivity 4.45
- KDM4E (lysine demethylase 4E): biochemical pActivity 4.55
- KMT2A (lysine methyltransferase 2A): biochemical pActivity 4.4
- LMNA (lamin A/C): biochemical pActivity 5.2
- MAPT (microtubule associated protein tau): biochemical pActivity 4.88
- MEN1 (menin 1): biochemical pActivity 4.4
- RORC (RAR related orphan receptor C): biochemical pActivity 5.2
